hawkinsinuria
Xenopus tropicalis, Alliance of Genome Resources disease annotations

An amino acid metabolic disorder characterized by a defect in tyrosine metabolism with transient metabolic acidosis and tyrosinemia that improves with a phenylalanine and tyrosine restricted diet and presence of the hawksin metabolite in the urine throughout life that has material basis in heterozygous mutation in HPD on chromosome 12q24.31.

Identifier: DOID:0111362
Synonyms: 4-alpha-hydroxyphenylpyruvate hydroxylase deficiency; 4-HPPD deficiency; 4-hydroxyphenylpyruvic acid dioxygenase deficiency
Parent terms: is a autosomal dominant disease; is a tyrosinemia
Evidence codes: IEA electronic annotation

Associated genes (1):
- hpd (4-hydroxyphenylpyruvate dioxygenase): implicated via orthology, IEA based on HPD (Hsa)
